Organism: Rattus norvegicus
Source: Gene Ontology annotations
Aspect: biological process
Evidence codes: IBA biological aspect of ancestor; IEA electronic annotation; ISO sequence orthology; ISS sequence or structural similarity

Genes annotated directly (9):
- Nus1 (NUS1 dehydrodolichyl diphosphate synthase subunit): involved in, IEA; ISO
- Ppp1r16b (protein phosphatase 1, regulatory subunit 16B): involved in, IEA; ISO
- Aplnr (apelin receptor): involved in, ISS; IEA; ISO
- Mirlet7b (microRNA let-7b): acts upstream of, ISO
- Vegfa (vascular endothelial growth factor A): acts upstream of, ISO | involved in, ISO
- Mir21 (microRNA 21): acts upstream of, ISO
- Gata2 (GATA binding protein 2): involved in, IEA; ISO
- Apela (apelin receptor early endogenous ligand): involved in, ISS; IEA
- Jcad (junctional cadherin 5 associated): involved in, IBA; ISO

Genes annotated directly: involved in, ISO (16):
- Agtr1a (angiotensin II receptor, type 1a)
- Fgfbp1 (fibroblast growth factor binding protein 1)
- Hmox1 (heme oxygenase 1)
- Mir101-2 (microRNA 101-2)
- Mir101a (microRNA 101a)
- Mir10a (microRNA 10a)
- Mir10b (microRNA 10b)
- Mir126a (microRNA 126a)
- Mir132 (microRNA 132)
- Mir146a (microRNA 146a)
- Mir23a (microRNA 23a)
- Mir27a (microRNA 27a)
- Mir27b (microRNA 27b)
- Mir487b (microRNA 487b)
- Mir503 (microRNA 503)
- Mir503-2 (microRNA mir-503-2)

GO term: positive regulation of blood vessel endothelial cell proliferation involved in sprouting angiogenesis
Any process that activates or increases the frequency, rate or extent of blood vessel endothelial cell proliferation involved in sprouting angiogenesis.
Identifier: GO:1903589
Synonyms: up regulation of blood vessel endothelial cell proliferation involved in sprouting angiogenesis; up-regulation of blood vessel endothelial cell proliferation involved in sprouting angiogenesis; upregulation of blood vessel endothelial cell proliferation involved in sprouting angiogenesis
Parent terms: is a positive regulation of endothelial cell proliferation; is a regulation of blood vessel endothelial cell proliferation involved in sprouting angiogenesis
Regulates: positively regulates blood vessel endothelial cell proliferation involved in sprouting angiogenesis
